Set: SLC2A12
Species: Homo sapiens
Database: Enrichr library BioPlex 2017
Set type: proteins that physically interact with the named protein or belong to its complex
Resource: http://bioplex.hms.harvard.edu/

Genes (55):
ALG8, GHITM, HOXD13, RER1, METTL15, DOLK, MTFR2, PTPMT1, EBP, BCS1L, SPG7, TARBP1, SLC25A51, SPPL3, PEX16, TAMM41, TTK, PIGW, TMEM242, SLC25A23, ABHD18, ATL2, SMAP2, ATL3, SLC19A2,
EFR3A, FITM2, NSUN3, PDXDC1, WDFY3, SLC25A28, HACD2, ORMDL2, ABCB8, TSPO, TMEM11, MTX1, DNAJC19, CYBA, COQ8B, ORMDL3, SFXN5, ASMTL, SELENOT, ABHD17B, DNM3, ACAD10, CHST11, SLC25A24, SERINC1,
GK, GNL1, TM2D3, NR2F2, KIRREL1
